Gene set: regulation of DNA-templated DNA replication
Species: Homo sapiens
Database: Harmonizome dataset GO Biological Process Annotations 2023
Description: Any process that modulates the rate, frequency, or extent of DNA-dependent DNA replication, the process in which new strands of DNA are synthesized, using parental DNA as a template for the DNA-dependent DNA polymerases that synthesize the new strands. (Gene Ontology, GO_0090329)
Link: http://amigo.geneontology.org/amigo/term/GO_0090329
Set type: biological process
Association: gene-biological process associations from curated gene annotations
Measurement: association by literature curation

Genes (18):
- AICDA (activation induced cytidine deaminase)
- BLM (BLM RecQ like helicase)
- CDT1 (chromatin licensing and DNA replication factor 1)
- GMNN (geminin DNA replication inhibitor)
- KAT7 (lysine acetyltransferase 7)
- MCIDAS (multiciliate differentiation and DNA synthesis associated cell cycle protein)
- MCM2 (minichromosome maintenance complex component 2)
- MCM3 (minichromosome maintenance complex component 3)
- MCM4 (minichromosome maintenance complex component 4)
- MCM5 (minichromosome maintenance complex component 5)
- MCM6 (minichromosome maintenance complex component 6)
- MCM7 (minichromosome maintenance complex component 7)
- METTL4 (methyltransferase 4, N6-adenosine)
- NBN (nibrin)
- NUGGC (nuclear GTPase, germinal center associated)
- TICRR (TOPBP1 interacting checkpoint and replication regulator)
- TIPIN (TIMELESS interacting protein)
- WRNIP1 (WRN helicase interacting protein 1)
